Signature: Uterine_Santin05_178genes
Species: Homo sapiens
Database: GeneSigDB
Description: Table 3. Upregulated genes expressed at least 10-fold higher in NEC compared with USPC
Tissue: Uterine
Study organism: Human
Platform: affy_HG-U95Av2
Source paper: PMID 15785748, Table31

Genes (151):
ABCA8, ABCB1, ACTG2, ADH1B, ADH1C, ALDH1A1, AOC3, APOD, AQP1, BCL2, C7, CACNA1C, CACNB2, CCL15, CCL21, CDH11, CDH13, CHRDL1, CLDN5, CLEC3B, CLIC2, CNN1, COL14A1, COL15A1, COL3A1,
COL4A6, CPA3, CSPG4, CXCL12, DDR2, DES, DPP6, DPT, DST, DYNC1I1, ECM2, EDNRA, EDNRB, EMILIN1, ENPEP, ENPP1, ENPP2, ENTPD1, ERG, F13A1, FBLN1, FBLN5, FGF7, FGL2, FILIP1L,
FLRT2, FRZB, FXYD1, GAS1, GDF10, GEM, GLI3, GPM6A, GPRASP1, GUCY1A1, GZMA, GZMK, HBB, HEPH, HLF, HOXA11, HSD17B6, HSPB6, HTR2B, IGF1, IGFBP5, IL33, ITM2A, ITPR1, JAM3,
JCAD, KCNB1, KCND3, KCNMA1, KCNMB1, KDR, LAMA4, LDB2, LEFTY2, LMOD1, LPP, LRRC17, LUM, MAF, MAPK10, MATN2, MEF2C, MEOX2, MFAP4, MFAP5, MOXD1, MS4A2, MYH11, MYLK, NAP1L3,
NR2F1, NTRK2, OLFML1, P2RY14, PAGE4, PCP4, PDE8B, PDGFRA, PDLIM3, PDZRN3, PLCL1, PLN, PLP1, PMP22, PPP1R12B, PRRX1, PRUNE2, PTGER3, PTGIS, PTN, RAMP1, RECK, RGS2, RGS5, RIPOR2,
RNASE4, RUNDC3B, RUNX1T1, SFRP1, SFRP4, SLIT3, SMTN, SOCS2, SPARCL1, STON1, SVEP1, SYNM, TACR2, TCF21, TEK, TGFB1I1, TGFBR3, THBS4, TNS2, TNXA, TPSD1, WNT2, ZBTB16, ZCCHC24, ZEB1,
ZIM2
